ZXDB (zinc finger X-linked duplicated B)
Homo sapiens, ChEA3 tissue library, brain

Content: genes co-expressed with the factor in samples of this tissue

Co-expressed genes (300):
G3BP2 YWHAG UBQLN1 PRKAR1A SERINC1 RAB6A CLCN4 ATP9A RTN3 NDFIP1 ATP2A2 UBL3 SCRN1 RTN4 FAM199X FEM1B SYT11 MTPN CDC50A GNB1 RNF11 TRIM2 AP2B1 FAM168A SCARB2
AC013444.1 RLIM INPP4A MAP4 CLASP2 NECAP1 FAM131B TBC1D9 NMNAT2 CLVS2 APLP2 GTF2IP4 SPOCK1 INPP5F PRKACB APP PPM1A KIF3C SNAP91 PSAP PICALM ADAM22 PAFAH1B1 SYT4 PCDH1
SPTAN1 SLC9A6 IDS RAP2A PPP2CA PIP4K2B PPP3R1 LHFPL4 SYT13 SEPTIN3 NAP1L3 OCRL DDX17 GNAQ DNM3 LANCL1 GDI1 PSD3 PREPL ABLIM3 KIF5C UHMK1 SPTBN2 EDIL3 ISY1-RAB43
SARAF CPE TMEM151B SH3GL2 EIF4A2 USP9X DAB2IP RUSC2 MTCL2 TSPAN13 GSK3B BMPR2 BTBD1 PNMA2 ENO2 TMPPE CLIP2 NSG2 YWHAQ PPP2R5B GABBR1 CDKN1B NOMO1 ABCA3 PJA2
PTPN11 KCND2 RP3-403A15.5 PRRC2A ADAR MAPT HYOU1 DNAJC5 DCTN1 KIF1B UBA1 SPOCK2 ATP1A1 BPNT2 CDK5R1 ASTN1 DNAJC6 MAPK1 FAM8A1 ZBTB18 ATP1A3 PNMA8A MADD NR1D2 CLSTN3
EPS15 HK1 RIMS4 NAPB MGAT5 GABARAPL1 GLUD1 TSSK5P ATP6V1A SREBF2 DLG4 KIF1A DIRAS2 TRIM3 ABHD2 NCKAP1 KLF9 XK CNTN1 NCS1 IL6ST SEZ6L RTN1 NRXN2 TNPO2
CPEB2 LRP11 NPTN EPB41L3 TMED7 NDRG4 ADD1 AARS1 CALN1 CLSTN1 MAPK8IP3 PRUNE2 SH3BP5 HTR5A ANXA6 PNMA1 HECTD4 PPM1H LONRF2 USP5 DYNC1H1 ITM2B MINK1 PPP3CB CYFIP2
GPM6B TSPYL4 RHOB DKK3 KCNA1 GRK2 MEGF8 CAMSAP2 LSAMP NSF DYNC1LI2 ATRN TOM1L2 RUSF1 CEP170 MPRIP APBA1 ATP6V1G2 ZYG11B AKAP11 APBB1 TMX4 KBTBD11 KIAA0513 CHIC1
SLC1A1 ATP1B1 ARF3 GNAO1 DCLK1 MFN2 PLCXD3 NAP1L2 ABLIM1 THRA RAB3C TSPAN5 CADM3 NISCH WNK1 ZCCHC13 NIPA1 ATP6V1B2 ATP6V1C1 ARFGEF3 AGAP2 TTBK1 GLS GRAMD1B GABRG2
NYAP1 ZC3H7B CADM2 AFF4 SFXN3 NR2C2 RP11-520B13.8 NCAM1 PDZD4 GAS7 RUFY3 MOAP1 MICU3 PRNP PEA15 LRP1 ATP6V0A1 MEF2D OPCML CELSR3 GALNT13 TESK1 BTBD3 MBNL2 CDS2
CEP170B TEX2 ARHGEF2 SNAP25 CTNNB1 CRY2 IRF2BP1 PI4KA MTSS2 SCAMP5 DOC2B JADE2 WDR47 CTIF CLTC RGL1 MARF1 NFE2L1 TMOD2 NFIX SORT1 STX1B SV2A SNRK SKI
CANX SGPP1 WDFY3 TM9SF3 KLC2 NPTX1 LL22NC03-80A10.11 REEP5 EPB41L1 CDYL2 STXBP1 ATN1 TGOLN2 RIMS3 MGAT3 RAB6B FAM3C EIF4G2 EPDR1 TNXB ARHGEF9 TAOK2 CALCOCO1 ZBTB4 EEF1A2
